Compound: Tegaserod
Species: Homo sapiens
Database: DSigDB
Evidence: text mining of abstracts

Genes named with it (1):
- HTR4 (5-hydroxytryptamine receptor 4): PMID 24067923, 21117994, 21117994, 24632771, 21694846, 20410554
